PMC6615864-elife-46793-supp1.xlsx-Fig 3B GW DMSO genes-Gene MASTL
Homo sapiens, Enrichr library Rummagene kinases

Study: PMC6615864
Set type: gene sets mined from supplementary tables of open-access papers
Resource: https://rummagene.com/

Genes (413):
TBC1D10B, ASCC2, ARL14EP, LILRB2, MAPK3, RBM10, UTP14C, HDAC3, CLEC2L, KRR1, MRPS7, RAPGEF1, EHMT1, HLA-DMA, LRPPRC, MRPL58, SCAP, DHX9, DNAJC11, LILRA4, SENP1, ANKRD9, FAU, GUCY1A2, CEBPG,
HEATR3, DCTN1, COPB2, FAM53B, LIMK1, OPA1, IL38, SMIM11, DHFR, TMA7B, PGK1, UTP14A, RBM4, ZNF367, MAPK1, RIOK1, MRPL4, CD33, ZNF557, TAF3, RBBP5, MARCHF9, TFDP3, BDP1, INO80,
PPARG, H2BC13, MRPL44, ZNF558, NAA25, TCOF1, FAAP20, TEX22, NOP9, EIF5AL1, WDR48, SMN2, CDK6, CHD4, RPL6, UTP3, CREBBP, RBBP8, PNPT1, PHF8, MTCH2, WFDC10B, PPP1R7, KRTAP19-3, GIGYF1,
FTHL17, SMN1, GABPB1, MTRR, CCNA2, MBD3, PSMD12, PBDC1, ACOT4, DTX3, DCAF11, PLAGL2, LY6G6C, NOL10, RPL31, ETV4, NEK1, CLASP1, DHPS, UQCRC1, ITGAE, TMEM33, NUP188, CBLL1, EMC2,
OR52E4, KIF18A, GNL3L, DHX15, MCF2, FBXW7, DDX5, LSM12, RNF103-CHMP3, WDR62, TNPO3, ELP6, BICRAL, BASP1, LARP7, SRF, RPN1, MAD2L1BP, BRD1, MDM2, DDX3X, KCNMA1, CBLL2, KMT2A, SRRM2,
VARS2, ACIN1, GAS1, ELAVL1, RANBP1, NOC4L, CARM1, SAFB2, SSBP1, PSMA2, WFDC10A, NUP153, CCDC137, CBX3, HNRNPL, GTF3C4, TAF4, SERBP1, OR10AG1, SDCBP, PIM1, GTPBP4, PRELID2, DDX46, RPS27A,
PPP2CA, RERE, CPSF2, CHMP3, AHR, MATR3, TLK2, RBM28, ANKRD17, ANKRD13B, MED25, ERICH6, CEBPB, SUPT16H, PRP4K, CPSF3, ACLY, DCTN3, CTPS1, BPTF, WDR5, CLDN20, N4BP3, SDHA, RPS15,
PFAS, RBBP7, MCM7, RIF1, SNRNP25, NCBP1, TTC14, UPF2, SLTM, DENND4A, CENPC, MCM6, PPP2R5C, LILRA2, CTNNBL1, PSME3, COPS4, EXOSC10, ATF7IP, KDM4C, SETD5, TEKT5, MT1X, TOPBP1, NUP214,
NDUFV1, BANP, PCID2, CHD2, EIF5A, STX11, RRP12, PSMA5, ACTR3, LILRA3, IWS1, SIGLEC6, ANAPC5, DCTN6, ARPC4, PRKDC, SOWAHA, RPL18A, NUP62, SART1, ADSL, TMA7, SETD1B, APLP1, SKA2,
RSL1D1, UQCC6, NCOA6, SETD2, YY1, CPSF1, KHDRBS1, KAT2A, FIZ1, RPL14, UBC, PPP2R1A, EZH2, DCUN1D4, PRMT1, CIT, ASCC3, CDV3, CFAP97, CNOT9, OR8B8, SRSF6, GRWD1, FGF14, CNOT2,
NRBP1, ATP5F1C, NDUFA9, NSL1, RPF1, SNU13, BICRA, TADA3, OR51D1, SYNCRIP, SYBU, NLRP6, RBPMS2, IGF1R, TUBGCP2, UBL5, FERMT2, KRTAP19-6, MAK16, CENPE, SNRNP40, RAB27B, DOT1L, SRP54, ELOC,
KRTAP19-1, NAT14, CYGB, ATR, ATF4, SNRNP48, ERH, SNRPD3, AMD1, PCYT1B, VPS16, IHO1, YTHDC1, WNK1, EXOC3L2, SNW1, NUP133, NELFB, SMG7, CDC23, S100A16, SP110, TDRP, NDUFA13, LILRB5,
SREBF1, HSCB, DMAC1, RANBP2, PCYT2, TAF12, MIOS, LILRA1, SKP1, CPLX1, NOP14, OPRD1, MIMS2, WDR12, TYMS, CREBZF, GNAZ, SLX9, DTL, POLR1B, ZNF618, EIF3F, TBL3, PGD, BARD1,
NUP93, GCN1, NCAPG2, RRP36, BRD4, HSD17B10, HUWE1, DNMT1, SUPV3L1, RBBP4, MED14, PFDN1, GART, KRTAP19-5, ATP5PD, ABHD17A, SGO1, UQCRQ, MPHOSPH10, ASH2L, ILF3, POLM, RBM17, CPSF6, QKI,
CMTR1, HIRA, POLR2A, ARPC2, ATP5F1A, RBM19, KHSRP, DCTN5, FAM216A, CEP19, TFDP1, SRSF11, CDADC1, NAA15, DPP6, WWTR1, BTF3, PSIP1, LILRB1, MCM5, HNRNPA2B1, CDC42, LILRA6, TUBGCP4, ALDH18A1,
TARDBP, EGFL7, CXXC1, NEUROD2, CNOT3, TEAD1, TICRR, UBE4B, CHD1, SRRT, OR11G2, RPL28, SNRNP70, FTH1P19, MTG2, COPS3, PSMD13, MAP2K1, MT2A, CORO6, RPL7L1, UBE2D3, TEFM, SLC4A11, MAT2A,
SRSF1, DHFR2, SMNDC1, SMARCA5, ZW10, NUFIP2, DPY30, DHX30, SUZ12, CCDC24, RPF2, TAF10, TRIM28
